# PMC5828395-supp Gad.303784.117 Supplemental Table S1 RNA-seq.xlsx-shH2AFZ Down Genes-id

Organism: Homo sapiens
Source: Enrichr library Rummagene signatures
Set type: gene sets mined from supplementary tables of open-access papers
Resource: https://rummagene.com/

Labelled down (973):
ABCB7, ABCC4, ACADM, ACAP3, ACAT1, ACSL1, ACTG1, ACTL6A, ACTN4, ACTR1A, ADAM23, ADI1, ADPRHL1, AIFM1, AIFM2, AK4, AK4P3, AK5, AKR1B1, AKT1, ALAD, ALDH16A1, ALDH3B1, ALDH9A1, ALDOA,
ALG8, ALMS1, AMFR, AMH, AMOTL2, ANKRD46, ANKRD52, ANLN, ANP32E, ANXA1, AOX1, AP1S2, AP3M1, APEH, APLP1, ARAF, ARF1, ARFGAP2, ARHGAP11A, ARHGAP19, ARHGAP29, ARHGAP33, ARHGEF39, ARL6IP1, ARL8B,
ARMC10, ARPC5, ASAP2, ASCC3, ASF1A, ASF1B, ASH2L, ASL, ASPM, ATAD2, ATAD3A, ATAD3B, ATAD3C, ATF7, ATG5, ATG7, ATL3, ATP13A3, ATP1A1, ATP1A3, ATP2B4, ATP5F1A, ATP5MC3, ATP6V0E2, ATP6V1A,
ATP6V1B2, ATP6V1D, ATP8B2, ATP8B3, ATXN10, AURKA, AURKB, AXL, BAK1, BANF1, BCAP29, BCLAF1, BIRC5, BLM, BRCA1, BRI3BP, BRIP1, BTBD2, BUB1, BUB1B, BYSL, CACYBP, CALM1, CAPNS1, CAPZA1,
CBL, CBX5, CCHCR1, CCM2, CCNA2, CCNB1, CCNB2, CCND3, CCNF, CCT2, CCT5, CCT6A, CCT7, CCT8, CD82, CD9, CDC20, CDC23, CDC27, CDC40, CDC45, CDC6, CDCA2, CDCA3, CDCA4,
CDCA5, CDCA8, CDK1, CDK10, CDK16, CDK17, CDK2, CDK8, CDKN1A, CDT1, CELF1, CELSR3, CEMIP2, CENPE, CENPI, CENPK, CENPN, CENPO, CENPU, CENPX, CEP152, CEP192, CEP55, CEP70, CEP78,
CEP85, CEP89, CEP97, CETN3, CHEK1, CHM, CHML, CHORDC1, CHPT1, CHST11, CIB1, CIP2A, CIT, CKAP2, CKAP2L, CKAP5, CKB, CKS1B, CKS2, CLMN, CLSPN, CMAS, CMTM4, CNTROB, COG4,
COG5, COPS3, COX8A, CPNE1, CPNE3, CPNE8, CPSF2, CPSF3, CRAT, CRIP2, CRTC2, CRYBG1, CSDE1, CSE1L, CTDSP1, CTNNAL1, CTNNBIP1, CTPS1, CTSL, CTSV, CTXN1, CUL4B, CYRIB, CYTH1, CYTH3,
DAP, DARS2, DAZAP1, DCAF12, DCAF15, DCAKD, DCUN1D4, DDX1, DDX17, DDX50, DEGS1, DENND3, DENND6A, DEPDC1, DEPDC1B, DERL1, DESI2, DHDDS, DHX40, DHX57, DKC1, DLAT, DLG1, DLGAP5, DNA2,
DNASE1, DNMT3B, DNTTIP1, DPH2, DPP8, DPY19L1, DPYSL2, DPYSL3, DR1, DROSHA, DSE, DSN1, DTL, DTYMK, DUT, DVL1, DVL1P1, DYNC2I2, E2F1, E2F2, E2F7, E2F8, ECT2, EFR3A, EI24,
EIF2S1, EIF6, ELL2, ELOVL2, EME1, EMG1, EML2, EMP1, EMP3, ENC1, ENO1, ENO2, ENTREP3, EPB41L5, ERCC6L, ERO1A, ESPL1, ETF1, ETV5, EXO1, EZR, FAABTP, FABP5, FABP5P3, FADS2,
FAM120A, FAM167A, FAM3C, FANCA, FANCD2, FANCG, FANCI, FAR1, FARP2, FARSB, FASN, FBXO27, FBXO3, FBXO45, FBXO5, FBXW11, FCHO1, FDPS, FERMT2, FEZ2, FH, FHL1, FHL2, FLNB, FLOT1,
FMR1, FNBP1L, FOCAD, FOSL1, FOXM1, FSD1, FSTL3, FUBP3, FUS, FZD3, FZD6, FZR1, G2E3, GAA, GAPDH, GAS2L1, GCLM, GDI1, GEMIN5, GEN1, GET1, GFPT1, GGCT, GHITM, GINS1,
GLDC, GLE1, GLO1, GMNN, GNA11, GNAQ, GNB4, GNE, GOLT1B, GOPC, GOT2, GPATCH11, GPRC5A, GPX8, GRAMD1A, GRAMD1B, GSTO1, GSTP1, GSTZ1, GTSE1, H2AX, H2AZ1, H3-3A, H3-5, HAUS6,
HAUS8, HCFC1, HDAC4, HDAC6, HDGFL3, HECA, HEG1, HELLS, HINT3, HIPK3, HJURP, HK1, HMGB1, HMGB2, HMGB3, HMGN1, HMGN2, HMMR, HNRNPA2B1, HNRNPA3, HNRNPAB, HNRNPH1, HNRNPM, HNRNPUL1, HOXB2,
HOXB7, HSD17B12, HSD17B4, HSPA9, HSPD1, HSPG2, ICOSLG, IDE, IDH2, IFFO2, IFT122, IGF2, IL6ST, ILF2, IMPA1, IMPDH2, INCENP, INTS10, IPO11, IQGAP1, IQGAP3, IRAK2, IRAK4, ITGA2, ITGB1,
JADE3, KAT2B, KATNBL1, KCNN4, KIAA0930, KIF11, KIF14, KIF15, KIF18B, KIF20A, KIF20B, KIF21A, KIF22, KIF23, KIF2C, KIF3C, KIF4A, KIF4B, KIF5C, KIFC1, KLF6, KNL1, KNSTRN, KNTC1, KPNA2,
KRR1, KRT8, KRT80, LANCL2, LARP4B, LAT2, LBR, LDHA, LDLR, LGALS1, LIG1, LIPA, LLGL1, LMBR1, LMNB1, LNPK, LPCAT1, LRP3, LRRC45, LSM4, LTN1, MAD2L1, MAF1, MAGEA10, MAGEA11,
MAGEA3, MAGEA4, MAGEA6, MAGEA8, MAGEA9, MAGEA9B, MAGOHB, MAP1B, MAP3K3, MAPK14, MBD3, MBTPS1, MBTPS2, MCFD2, MCM10, MCM2, MCM4, MCM5, MCM6, MCM7, MCM8, MDC1, MDFIC, ME2, MED21,
MELK, MELTF, METAP1, MGST3, MICAL1, MICALL1, MKI67, MLH1, MMADHC, MMP16, MMS22L, MPDU1, MPHOSPH9, MRPL13, MRPL15, MRPL27, MRPL49, MRPS23, MRPS30, MSH2, MSN, MSRB3, MTBP, MTCL2, MTDH,
MTHFD1, MTHFD2, MTMR12, MTPN, MTR, MVD, MYADM, MYBL2, MYCBP, MYO5A, MYO9A, NAA11, NAA15, NAP1L1, NBN, NCAPD2, NCAPD3, NCAPG, NCAPG2, NCAPH, NCBP2AS2, NCEH1, NCOA7, NCS1, NDC80,
NDOR1, NDUFS2, NEDD1, NEIL3, NEK2, NEK4, NEK9, NELFB, NFU1, NGEF, NHP2, NLGN2, NNT, NOLC1, NOM1, NR3C1, NRM, NSD2, NSMAF, NT5DC1, NUCKS1, NUDCD1, NUDCD3, NUDT1, NUDT15,
NUF2, NUP155, NUP205, NUP37, NUP58, NUP85, NUSAP1, OAS3, OAT, OGDH, OIP5, ORC1, ORC6, OSBPL6, OTULIN, OXCT1, OXR1, PAK2, PAK4, PAN2, PANK4, PAPOLA, PAPSS1, PARP4, PARVB,
PBK, PBRM1, PBX3, PCBP1, PCDHB6, PCLAF, PCNA, PCYOX1L, PDCD10, PDLIM7, PDPK1, PDPK2P, PDS5A, PFDN2, PFKL, PFN1, PFN2, PGAP1, PGD, PGM2, PHF19, PHF2, PHF5A, PHF6, PIGN,
PIK3R4, PIP4K2A, PKM, PKMYT1, PKN3, PKP4, PLAU, PLEKHG4, PLEKHG5, PLK1, PLK4, PLP2, PNMA1, POC1A, POFUT2, POGLUT3, POLA1, POLA2, POLD1, POLD2, POLE, POLE2, POLR2B, POLR2G, POLR3A,
POLR3B, POM121, POM121B, POM121C, POMGNT1, PPM1E, PPM1F, PPP2R1B, PPP4R4, PRC1, PREPL, PRIM2, PRKAA1, PRKACA, PRMT5, PRPF40A, PRPS1, PRPS2, PRR11, PRRC2C, PSMA3, PSMA4, PSMB2, PSMC2, PSMD1,
PSMD14, PSME1, PSPH, PSRC1, PTBP3, PTK2, PTMS, PTPA, PTPN14, PTPN23, PTPN9, PTS, PTTG1, PTTG2, PTTG3P, PUDP, PURA, PYGB, QSOX2, RAB14, RAB18, RABAC1, RABGGTB, RACGAP1, RAD17,
RAD21, RAD23A, RAD51, RAN, RANBP1, RANBP2, RASSF3, RB1, RBBP7, RBM24, RBMX, RECQL4, REEP4, REPS1, RETSAT, RFC1, RFC2, RFC3, RFC4, RFC5, RFWD3, RHPN2, RHPN2P1, RIDA, RILPL2,
RIOK1, RMDN1, RMDN3, RMI1, RNF10, RNF141, RNF182, RP2, RPA1, RPA3, RPE, RPEL1, RPL39L, RPL6, RPS26, RPS26P11, RPS7, RRM1, RRM2, RSF1, RSRC1, RTCB, RTL8A, RTL8B, RTL8C,
S100A10, S1PR1, SACK1D, SACM1L, SAMD1, SAMD8, SAP18, SAPCD2, SASS6, SC5D, SCCPDH, SCD, SCML2, SCO1, SCRN1, SDC1, SDHAF1, SDHB, SDHD, SEC24A, SEH1L, SELENOI, SEMA4B, SEPTIN10, SERBP1,
SERPINA1, SERPINB8, SERPINE1, SESN1, SF3B3, SF3B5, SGCB, SGO2, SGPP1, SGSH, SHCBP1, SHISA5, SHMT1, SIVA1, SKA1, SKA3, SLAIN2, SLC12A4, SLC16A1, SLC16A3, SLC23A2, SLC25A1, SLC25A40, SLC26A2, SLC27A4,
SLC2A1, SLC35A4, SLC35B4, SLC35F2, SLC35G2, SLC38A12, SLC44A1, SLC46A3, SLC4A1AP, SLC4A7, SLC6A6, SLC71A2, SLF2, SMARCA5, SMARCAD1, SMC1A, SMC3, SMC4, SMC5, SMCHD1, SMG9, SMIM14, SMPD4, SMTN, SNRNP40,
SNRPA1, SNRPB, SNTA1, SOAT1, SORBS3, SPAG5, SPAG7, SPC24, SPC25, SPDL1, SPIN4, SPTBN1, SPTSSA, SREBF1, SREBF2, SRP72, SRPK1, SRSF1, SRSF2, SRSF3, SSR2, STAG1, STAM, STAM2, STARD4,
STC1, STIL, STK24, STK26, STK3, STK38L, STK39, STK4, STMN1, STMN3, STRADB, STRN, STT3B, STX2, STX7, SUB1, SUCLG1, SUCLG2, SUPT6H, SYMPK, SYNE2, SYNGR2, SYNJ2, TACC1, TACC3,
TAF4, TAF9B, TAGLN2, TALDO1, TANK, TAP2, TASOR2, TBC1D5, TBCD, TBCEL, TBL3, TCEA2, TCF19, TECR, TELO2, TFDP1, TFDP3, TFPI2, TGFBI, TGFBR3, TGM2, TICRR, TIPRL, TK1, TLCD4,
TMED8, TMEM106C, TMEM11, TMEM158, TMEM170A, TMEM170B, TMEM183A, TMEM183BP, TMEM245, TMEM64, TMEM87A, TMEM9, TMPO, TMX4, TNKS, TOMM34, TOMM40L, TOMM70, TONSL, TOP2A, TOPBP1, TOR1AIP1, TP53INP2, TPX2, TRAF1,
TRAM1, TRIM14, TRIP13, TROAP, TRPV2, TSG101, TSN, TSPYL4, TTC21B, TTF2, TTK, TTLL5, TUBA1A, TUBA1B, TUBA1C, TUBB, TUBB4B, TUBB6, TUBG1, TXN, TXNL4A, TYMS, UAP1, UBA6, UBASH3B,
UBB, UBE2C, UBE2D3, UBE2M, UBE2S, UBE2T, UBQLN1, UBR7, UGDH, UGT8, USP1, USP11, USP12, USP13, USP22, USP46, USP5, VANGL1, VARS1, VAV2, VBP1, VGF, VPS51, VRK1, WASF2,
WDR3, WDR36, WDR62, WDR90, XPO5, XPOT, XRCC1, XRN2, YBX2, YIF1B, YWHAH, YWHAQ, ZC3H15, ZC3H18, ZDHHC18, ZDHHC7, ZHX3, ZMPSTE24, ZMYND8, ZNF318, ZNF367, ZNF76, ZWINT

Study: PMC5828395
